# RNA-directed RNA polymerase complex

Organism: Sus scrofa
Source: Gene Ontology annotations
Aspect: cellular component
Evidence codes: IEA electronic annotation

A protein complex that possesses RNA-directed RNA polymerase activity.

Genes annotated directly (1):
- TERT (telomerase reverse transcriptase): part of, IEA

Further genes annotated to more specific terms (1):
ZNFX1

Identifier: GO:0031379
Parent terms: is a RNA polymerase complex
Child terms with annotated genes: nuclear RNA-directed RNA polymerase complex (1); TERT-RMRP complex (1)
